Organism: Homo sapiens
Source: Gene Ontology annotations
Aspect: biological process
Evidence codes: IC inferred by curator; IDA direct assay; IEA electronic annotation; IGI genetic interaction; IMP mutant phenotype; ISS sequence or structural similarity

Genes annotated directly (34):
- ADIPOQ (adiponectin, C1Q and collagen domain containing): involved in, IDA PMID:10604883
- ANXA4 (annexin A4): involved in, IMP PMID:20237821
- APOA1 (apolipoprotein A1): involved in, IDA PMID:21571275
- BIRC7 (baculoviral IAP repeat containing 7): involved in, IDA PMID:11865055; IEA
- BIRC8 (baculoviral IAP repeat containing 8): involved in, IEA
- CARD16 (caspase recruitment domain family member 16): involved in, IMP PMID:16920334
- CARD8 (caspase recruitment domain family member 8): involved in, IMP PMID:11821383
- CCDC3 (coiled-coil domain containing 3): involved in, IMP PMID:25193116
- DICER1 (dicer 1, ribonuclease III): acts upstream of, IDA PMID:26435691
- F2RL1 (F2R like trypsin receptor 1): involved in, IDA PMID:19781631
- GAS6 (growth arrest specific 6): involved in, IDA PMID:19657094
- GPS2 (G protein pathway suppressor 2): involved in, ISS; IEA
- GSTP1 (glutathione S-transferase pi 1): involved in, IC PMID:16636664
- H2BC11 (H2B clustered histone 11): involved in, IDA PMID:11859126
- MIR125B1 (microRNA 125b-1): acts upstream of, IDA PMID:26435691
- MIR130A (microRNA 130a): acts upstream of, IDA PMID:26435691
- MIR152 (microRNA 152): acts upstream of, IDA (occurs in endothelial cell of umbilical vein) PMID:24813629
- MIR21 (microRNA 21): acts upstream of, ISS (part of cellular response to insulin stimulus)
- MIR24-1 (microRNA 24-1): involved in, ISS
- MIR27B (microRNA 27b): acts upstream of or within, IGI with TNF (occurs in synovial cell) PMID:31124343
- NAIP (NLR family apoptosis inhibitory protein): involved in, IDA PMID:11865055
- NLRP2B (NLR family pyrin domain containing 2B): involved in, IMP PMID:24871464
- NOL3 (nucleolar protein 3): involved in, IEA
- NR1H4 (nuclear receptor subfamily 1 group H member 4): involved in, IEA
- PELI3 (pellino E3 ubiquitin protein ligase family member 3): acts upstream of or within, IMP PMID:24113711
- PPP2CB (protein phosphatase 2 catalytic subunit beta): acts upstream of, IGI with TNF (occurs in mesenchymal stem cell; causally upstream of negative regulation of gene expression) PMID:28159925
- PTPN2 (protein tyrosine phosphatase non-receptor type 2): involved in, ISS
- PYDC1 (pyrin domain containing 1): involved in, IDA PMID:12656673; IMP PMID:24871464
- PYDC2 (pyrin domain containing 2): involved in, IMP PMID:17339483; IMP PMID:24871464
- RFFL (ring finger and FYVE like domain containing E3 ubiquitin protein ligase): involved in, IMP PMID:18450452
- TAX1BP1 (Tax1 binding protein 1): involved in, IDA (part of negative regulation of canonical NF-kappaB signal transduction) PMID:18239685; IEA
- TRAIP (TRAF interacting protein): involved in, IDA PMID:19151749
- XIAP (X-linked inhibitor of apoptosis): involved in, IDA PMID:11865055; IEA
- ZNF675 (zinc finger protein 675): involved in, IDA PMID:11751921

GO term: negative regulation of tumor necrosis factor-mediated signaling pathway
Any process that decreases the rate or extent of the tumor necrosis factor-mediated signaling pathway. The tumor necrosis factor-mediated signaling pathway is the series of molecular signals generated as a consequence of tumor necrosis factor binding to a cell surface receptor.
Identifier: GO:0010804
Synonyms: negative regulation of TNF signaling; negative regulation of TNF-mediated signaling pathway; negative regulation of tumor necrosis factor-mediated signalling pathway
Parent terms: is a negative regulation of cytokine-mediated signaling pathway; is a regulation of tumor necrosis factor-mediated signaling pathway
Regulates: negatively regulates tumor necrosis factor-mediated signaling pathway
